Set: anterior neural plate
Species: Danio rerio
Database: FishEnrichr library Anatomy GeneRIF
Set type: genes linked to the term through PubMed papers that mention both

Genes (38):
- lgr6 (leucine rich repeat containing G protein-coupled receptor 6)
- tlc (secreted frizzled-related protein)
- fgfr1a (fibroblast growth factor receptor 1a)
- dmbx1b (diencephalon/mesencephalon homeobox 1b)
- gbx1 (gastrulation brain homeobox 1)
- smad2 (SMAD family member 2)
- wnt8a (wingless-type MMTV integration site family, member 8a)
- gli1 (GLI family zinc finger 1)
- tcf7l1a (transcription factor 7 like 1a)
- lgr4 (leucine rich repeat containing G protein-coupled receptor 4)
- zic2b (zic family member 2 (odd-paired homolog, Drosophila) b)
- pax6a (paired box 6a)
- vsx1 (visual system homeobox 1 homolog, chx10-like)
- dmbx1a (diencephalon/mesencephalon homeobox 1a)
- dtnba (dystrobrevin, beta a)
- tgfb2 (transforming growth factor, beta 2)
- gsk3ba (glycogen synthase kinase 3 beta, genome duplicate a)
- foxg1a (forkhead box G1a)
- ebf2 (EBF transcription factor 2)
- mycn (MYCN proto-oncogene, bHLH transcription factor)
- bptf (bromodomain PHD finger transcription factor)
- fzd7b (frizzled class receptor 7b)
- her11 (hairy-related 11)
- 192346
- neurog1 (neurogenin 1)
- lhx9 (LIM homeobox 9)
- her5 (hairy-related 5)
- zic2a (zic family member 2 (odd-paired homolog, Drosophila), a)
- vangl2 (VANGL planar cell polarity protein 2)
- cdx4 (caudal type homeobox 4)
- shha (sonic hedgehog signaling molecule a)
- dmd (dystrophin)
- htt (huntingtin)
- six3a (SIX homeobox 3a)
- lhx2b (LIM homeobox 2b)
- irx7 (iroquois homeobox 7)
- alcamb (activated leukocyte cell adhesion molecule b)
- emx3 (empty spiracles homeobox 3)
